Organism: Homo sapiens
Source: Enrichr library PFOCR Pathways 2023
Set type: genes read from a pathway figure of a published paper
Resource: https://pfocr.wikipathways.org/

Genes (10):
- AIM2 (absent in melanoma 2)
- CGAS (cyclic GMP-AMP synthase)
- GSDMD (gasdermin D)
- IFNAR1 (interferon alpha and beta receptor subunit 1)
- IFNAR2 (interferon alpha and beta receptor subunit 2)
- IRF3 (interferon regulatory factor 3)
- IRF7 (interferon regulatory factor 7)
- IRF9 (interferon regulatory factor 9)
- STAT1 (signal transducer and activator of transcription 1)
- STAT2 (signal transducer and activator of transcription 2)

Gene set: PMC6372796 F9
Study: PMC6372796
